# pyrimidine ribonucleotide catabolic process

Organism: Homo sapiens
Source: Gene Ontology annotations
Aspect: biological process
Evidence codes: IEA electronic annotation

The chemical reactions and pathways resulting in the breakdown of a pyrimidine ribonucleotide, a compound consisting of nucleoside (a pyrimidine base linked to a ribose sugar) esterified with a phosphate group at either the 3' or 5'-hydroxyl group of the sugar.

Genes annotated directly (2):
- ENTPD7 (ectonucleoside triphosphate diphosphohydrolase 7): involved in, IEA
- ENTPD4 (ectonucleoside triphosphate diphosphohydrolase 4): involved in, IEA

Further genes annotated to more specific terms (11):
- NT5C (5', 3'-nucleotidase, cytosolic)
- ENTPD5 (ectonucleoside triphosphate diphosphohydrolase 5)
- UPP2 (uridine phosphorylase 2)
- ENTPD6 (ectonucleoside triphosphate diphosphohydrolase 6)
- DPYS (dihydropyrimidinase)
- NT5M (5',3'-nucleotidase, mitochondrial)
- NT5C3A (5'-nucleotidase, cytosolic IIIA)
- CDA (cytidine deaminase)
- DPYD (dihydropyrimidine dehydrogenase)
- UPB1 (beta-ureidopropionase 1)
- UPP1 (uridine phosphorylase 1)

Identifier: GO:0009222
Synonyms: pyrimidine ribonucleotide breakdown; pyrimidine ribonucleotide catabolism; pyrimidine ribonucleotide degradation
Parent terms: is a pyrimidine nucleotide catabolic process; is a pyrimidine ribonucleotide metabolic process; is a ribonucleotide catabolic process
Child terms with annotated genes: CMP catabolic process (7); CTP catabolic process (1); UDP catabolic process (4); TMP catabolic process (3); UMP catabolic process (8); UTP catabolic process (1)
